microRNA set: ubiquitin-independent protein catabolic process via the multivesicular body sorting pathway (GO:0090611)
Species: Homo sapiens
Database: miEAA, GO Annotations indirect mature

microRNAs (86):
hsa-miR-103a-3p, hsa-miR-107, hsa-miR-1224-3p, hsa-miR-124-3p, hsa-miR-125b-5p, hsa-miR-1260a, hsa-miR-1260b, hsa-miR-128-3p, hsa-miR-1290, hsa-miR-155-5p, hsa-miR-15a-5p, hsa-miR-15b-5p, hsa-miR-16-5p, hsa-miR-181a-2-3p, hsa-miR-195-5p, hsa-miR-19a-3p, hsa-miR-19b-3p, hsa-miR-216a-3p, hsa-miR-2278, hsa-miR-23a-3p, hsa-miR-23b-3p, hsa-miR-2467-3p, hsa-miR-25-3p, hsa-miR-2909, hsa-miR-30c-2-3p,
hsa-miR-31-3p, hsa-miR-3167, hsa-miR-3189-5p, hsa-miR-32-3p, hsa-miR-32-5p, hsa-miR-324-3p, hsa-miR-340-5p, hsa-miR-363-3p, hsa-miR-367-3p, hsa-miR-3678-3p, hsa-miR-3681-3p, hsa-miR-424-5p, hsa-miR-4278, hsa-miR-4310, hsa-miR-4468, hsa-miR-4476, hsa-miR-4519, hsa-miR-455-3p, hsa-miR-4668-3p, hsa-miR-4693-3p, hsa-miR-4714-3p, hsa-miR-4758-3p, hsa-miR-4768-3p, hsa-miR-4775, hsa-miR-488-3p,
hsa-miR-497-5p, hsa-miR-5094, hsa-miR-5186, hsa-miR-526b-5p, hsa-miR-532-3p, hsa-miR-548m, hsa-miR-5586-3p, hsa-miR-5681a, hsa-miR-5699-5p, hsa-miR-591, hsa-miR-6077, hsa-miR-615-3p, hsa-miR-6499-3p, hsa-miR-6502-3p, hsa-miR-6509-3p, hsa-miR-665, hsa-miR-6730-5p, hsa-miR-6733-3p, hsa-miR-6780a-3p, hsa-miR-6783-5p, hsa-miR-6789-5p, hsa-miR-6824-5p, hsa-miR-6838-5p, hsa-miR-6876-5p, hsa-miR-6881-3p,
hsa-miR-7-5p, hsa-miR-7111-3p, hsa-miR-7157-5p, hsa-miR-760, hsa-miR-766-5p, hsa-miR-8065, hsa-miR-876-5p, hsa-miR-877-3p, hsa-miR-92a-3p, hsa-miR-92b-3p, hsa-miR-935
